Gene list: peptidyl-tyrosine dephosphorylation
Species: Homo sapiens
Database: Harmonizome dataset GO Biological Process Annotations 2023
Description: The removal of phosphoric residues from peptidyl-O-phospho-tyrosine to form peptidyl-tyrosine. (Gene Ontology, GO_0035335)
Link: http://amigo.geneontology.org/amigo/term/GO_0035335
Set type: biological process
Association: gene-biological process associations from curated gene annotations
Measurement: association by literature curation

Genes (30):
- ACP4 (acid phosphatase 4)
- DUSP21 (dual specificity phosphatase 21)
- PTPRT (protein tyrosine phosphatase receptor type T)
- DUSP3 (dual specificity phosphatase 3)
- PTPN5 (protein tyrosine phosphatase non-receptor type 5)
- PTPRR (protein tyrosine phosphatase receptor type R)
- PTPRJ (protein tyrosine phosphatase receptor type J)
- DUSP18 (dual specificity phosphatase 18)
- PTPN11 (protein tyrosine phosphatase non-receptor type 11)
- DUSP7 (dual specificity phosphatase 7)
- PTPN13 (protein tyrosine phosphatase non-receptor type 13)
- PTPN2 (protein tyrosine phosphatase non-receptor type 2)
- PTPN1 (protein tyrosine phosphatase non-receptor type 1)
- UBASH3B (ubiquitin associated and SH3 domain containing B)
- PTPN12 (protein tyrosine phosphatase non-receptor type 12)
- TNS2 (tensin 2)
- PTPN18 (protein tyrosine phosphatase non-receptor type 18)
- PTPN22 (protein tyrosine phosphatase non-receptor type 22)
- PTPRS (protein tyrosine phosphatase receptor type S)
- PTPRZ1 (protein tyrosine phosphatase receptor type Z1)
- PTPRF (protein tyrosine phosphatase receptor type F)
- PTPRB (protein tyrosine phosphatase receptor type B)
- PTPRO (protein tyrosine phosphatase receptor type O)
- DUSP10 (dual specificity phosphatase 10)
- PTPN6 (protein tyrosine phosphatase non-receptor type 6)
- PTPN9 (protein tyrosine phosphatase non-receptor type 9)
- DUSP5 (dual specificity phosphatase 5)
- DUSP22 (dual specificity phosphatase 22)
- DUSP1 (dual specificity phosphatase 1)
- DUSP6 (dual specificity phosphatase 6)
